GO term: histamine biosynthetic process
Species: Xenopus tropicalis
Database: Gene Ontology annotations
Description: The chemical reactions and pathways resulting in the formation of histamine, a physiologically active amine, found in plant and animal tissue and released from mast cells as part of an allergic reaction in humans.
Identifier: GO:0001694
Synonyms: histamine anabolism; histamine biosynthesis; histamine formation; histamine synthesis
Parent terms: is a histamine metabolic process; is a biogenic amine biosynthetic process
Aspect: biological process
Evidence codes: IBA biological aspect of ancestor

Genes annotated directly (1):
- hdc (histidine decarboxylase): involved in, IBA
